# focal adhesion disassembly

Organism: Rattus norvegicus
Source: Gene Ontology annotations
Aspect: biological process
Evidence codes: ISO sequence orthology

The disaggregation of a focal adhesion into its constituent components. A focal adhesion is a complex of intracellular signaling and structural proteins that provides a structural link between the internal actin cytoskeleton and the ECM, and also functions as a locus of signal transduction activity.

Genes annotated directly (2):
- Prickle1 (prickle planar cell polarity protein 1): involved in, ISO
- Ston1 (stonin 1): acts upstream of or within, ISO

Identifier: GO:0120181
Parent terms: is a cell-substrate junction disassembly
